# Pituitary Neoplasms

Organism: Homo sapiens
Source: miEAA, MNDR precursor

microRNAs (25):
- hsa-mir-663a
- hsa-mir-545
- hsa-mir-1972-1
- hsa-mir-203a
- hsa-mir-451a
- hsa-mir-124-3
- hsa-mir-619
- hsa-mir-1184-1
- hsa-mir-1236
- hsa-mir-509-1
- hsa-mir-486-1
- hsa-mir-151a
- hsa-mir-641
- hsa-mir-627
- hsa-mir-611
- hsa-mir-664a
- hsa-mir-635
- hsa-mir-1180
- hsa-mir-600
- hsa-mir-589
- hsa-mir-935
- hsa-mir-1247
- hsa-mir-1287
- hsa-mir-371a
- hsa-mir-124-2
